GO term: epicardium morphogenesis
Species: Sus scrofa
Database: Gene Ontology annotations
Description: The developmental process by which an epicardium is generated and organized.
Identifier: GO:1905223
Synonyms: heart epicardium morphogenesis; visceral serous pericardium of heart morphogenesis; visceral serous pericardium proper morphogenesis
Parent terms: is a anatomical structure morphogenesis
Aspect: biological process
Evidence codes: IEA electronic annotation

Genes annotated directly (2):
- TGFBR1 (transforming growth factor beta receptor 1): involved in, IEA
- ALPK2 (alpha kinase 2): involved in, IEA
